Organism: Homo sapiens
Source: ChEA3, GTEx co-expression library
Content: the 300 genes whose expression follows the factor's most closely across GTEx samples

Co-expressed genes (300):
GABRA6 TIAM1 FSTL5 CHN2 ZIC4 ALS2 AKAIN1 CAMK4 NEUROD1 ZIC1 EN2 ADAM22 CBLN1 ZIC5 VSX1 CRTAM CNPY1 NREP SYT2 KCND2 CAMKK2 ZIC2 PAX6 RELN GRM1
ZBTB18 CCDC175 BARHL2 ZIC3 KCNC1 KCNK9 MYT1 CBLN3 ZNF702P DIRAS2 SLC35F4 MTCL1 TRIM67 PPFIA4 SCN2A MMP24 PCDHGC4 ZP2 ZNF521 STXBP5L SHF OIP5-AS1 SYT4 LINC02010 MTCL2
ENO2 NPTX1 MIR124-1HG CALN1 CLVS2 SRRM4 GPR137C CA10 GRIK2 TMEM266 CACNA1A GABRD GRM4 XKR7 MEGF11 PKIB SRRM3 NRXN3 PCDHA8 UNCX GLCE MICAL2 ABLIM1 TMEM178A TMC2
TMEM145 PKD1 PRR35 PCLO WSCD2 ANK3 SLC8A2 STRC BARHL1 TLX3 GRIN2C KLHL3 PSD3 CCDC177 KCNA1 SH3GL2 MAB21L1 VWC2 OTX2 FAT2 LINC02054 RIT2 FGF3 RIMS1 NEUROD2
GACAT2 ADAM11 PAK5 ZNF382 DISP2 NRXN2 RNF112 AMER3 KCTD2 CKMT1B ZFYVE28 OR1F1 TRIM9 PCDHA5 RBFOX3 SNAP25 KIAA0087 TFAP2E STXBP1 CHD7 PRRT2 CDH22 CADPS2 SLC6A7 MDGA1
SHISA8 TRIM3 KCNJ3 CNTN6 CACNG2 LINC00304 KCNAB3 DAB2IP PTPRR BRICD5 CDH18 MCF2L GPR158 ELAVL3 GRIA4 TMEM151B PPIP5K1 PCDHA11 ATP6V1G2 STARD4-AS1 TUBB4A VAX2 TMEM132E FGF9 CLK4
PHEX-AS1 KCNK1 GALNT9 CPLX4 FGF17 UNC80 RASGEF1C SPHKAP KRTAP5-AS1 DGCR5 FAM131C IGLON5 RAB37 CARMIL3 ZNF30 SPTBN4 MADD SRGAP3 HECTD4 PAXIP1 GPR83 CCNP ABCG4 RGS11 CACNB4
SKOR1 LINC01772 PLK5 POLB UBAP1L GAS7 TLE2 PPM1H NMNAT2 ACAP3 TRPM3 C20orf204 GABRB2 SLC12A5 ZNF157 PRKCZ-AS1 HPCAL1 TRMT9B SPOCK1 NDRG3 POLR3F CADM3 KIAA0513 RPAP2 NPFFR1
PLEKHD1 MORN1 OPCML CERS5 CROCCP3 LINC02693 LRRC74BNL RAB3IP SYNE1 CPLX2 SYNGR1 SPTAN1 HTR5A LCN8 ARHGEF33 C2CD5 SLC22A31 RASGRF1 GRAMD1B VPS53 SAMD14 MAPK8IP3 KCTD8 SCRT2 ADAM20P1
GALNT13 CNKSR2 MAP3K12 IGSF21 PWAR6 ATP2B2 LZTS3 ADD2 DNM3 CELSR3 TNFRSF25 GRID2 RUNX1T1 COL13A1 ADAMTS18 BTBD3 L1CAM UBASH3B FAM131B PVALEF ARVCF MAGEE2 STX1B RUFY2 TRIM46
SYT9 C14orf132 YPEL4 MAST1 LINC02552 IQSEC3 KLC2 PISD NHLH2 TSPAN9 CDH10 SNAP91 BEND6 PTPN4 PCDHA6 ARFGEF3 SPOCK2 STRCP1 PURG TDRKH-AS1 RTN4R SALL2 FGF20 WAC DAB1
ZNF549 IGDCC3 PCDHA2 CDR2L RHBDL1 NDRG4 EPB41 TENM1 PPP2R5B BSN CDH7 ANKS6 KLC1 FAM241B MKRN2OS PDZD7 CACNA1B CAMK2B B4GALNT1 KCNT1 VN1R1 ZBTB41 CRTC1 PCDHA12 ZNF781

Transcription factor: ETV1 (ETS variant transcription factor 1)
